GO term: racemase and epimerase activity, acting on amino acids and derivatives
Species: Schizosaccharomyces pombe
Database: Gene Ontology annotations
Description: Catalysis of a reaction that alters the configuration of one or more chiral centers in an amino acid.
Identifier: GO:0016855
Parent terms: is a racemase and epimerase activity
Child terms with annotated genes: amino-acid racemase activity (5)
Aspect: molecular function
Evidence codes: IEA electronic annotation

Genes annotated directly (1):
- SPOM_SPAC1F7.10 (hydantoin racemase family protein): enables, IEA

Further genes annotated to more specific terms (4):
alr1 alr2 SPOM_SPCC576.02 sry1
